Organism: Homo sapiens
Source: Enrichr library GWAS Catalog 2025
Set type: genes mapped to variants associated with a trait
Resource: https://www.ebi.ac.uk/gwas

Genes (28):
ALPI, PRELID2, HOMER1, IFTAP, FRMD4B, FBN1, FOXF2, TMPRSS6, THEMIS, CARMIL1, RYR3, TSN, SLC17A3, OTOL1, ZNF165, GPR61, GPR26, CDH10, STON1, SV2C, GTF2A1L, TACC2, KIRREL3, H2AC1, LRP1B,
HFE, GLYAT, LRRC32

Set: HEPCIDIN/FERRITIN RATIO
